SOX14
Homo sapiens, Enrichr library Enrichr Submissions TF-Gene Coocurrence

Set type: genes that most often occur with a transcription factor in gene lists submitted by users
Resource: http://amp.pharm.mssm.edu/Enrichr

Genes (299):
CDH19, NPY, GAD1, SP8, CASZ1, LHX1, POU4F3, CDH11, POU3F1, CYP26A1, MEIS2, OTX1, EBF1, VSIG2, NXPH1, NHLH2, TBR1, NRG3, SIX2, MOCOS, NR2F1, DLX2, NKX62, LGALS12, COL2A1,
CHD6, SATB2, AURKB, ZIC2, HAND2, OSER1, CBLN4, LEF1, HMX2, TLX3, EGR3, PCDH8, PENK, DMRTA2, FOXD1, FOXC2, LHX9, SORCS3, HAND1, TFAP2B, DLX6, PRG2, CXCR4, HOXD12, HIC1,
PLD5, EBF2, VSX2, GAD2, SOX3, LGALSL, IRX4, LMX1B, NR2E1, VAX1, HOXD8, PAX5, SOX1, PITX1, ZIC1, SOX17, PRDM16, RBFOX1, ESRRG, ISL2, SSTR1, FZD10, HOXA5, KLF4, ROR2,
HOXD10, NR2F2, CUX2, CDH8, PAX3, HOXD11, EGR4, FOXA1, UNCX, PAX2, BDNF, GREM1, HOXB3, BHLHE22, TWIST2, TAFA5, ESR1, RUNX3, NKX22, PHOX2B, UNC5D, INSM1, FOXQ1, TAC1, HOXC13,
PXDN, FOXG1, TFAP2A, SIM2, CYP26B1, ALDH1A2, ARX, RELN, SKOR1, TLX1, POU4F1, ATF3, MECOM, CARTPT, EGR2, TBX1, TWIST1, NR5A2, LMX1A, PCDH17, NKX21, GBX2, ONECUT2, HOXC4, SHOX2,
NPPC, PRRX1, TBX20, ONECUT1, LHX8, ZIC4, HOXD9, PAX7, TBX5, HOXD1, WT1, EN1, MAFB, EFNA2, IRX5, CDX2, NEUROG2, ATOH1, DMRT2, LBX1, IRX6, NEUROG3, FOXA2, CLSTN2, PDX1,
FOXB1, MEIS1, DLX5, ANK1, FOXF2, NEUROG1, LHX4, TBX15, FLI1, OSR2, SOX21, EOMES, C1QTNF1, GSC, EMX2, PTF1A, BNC1, NKX32, MRTFA, EBF3, OTP, DBX1, POU3F3, PROX1, NEUROD1,
DLX1, KCNMA1, FOXE1, GFI1, MSX1, SHH, SOX9, ALX4, NOG, HOOK2, TCF21, NELL1, CXCL10, NR5A1, ELAVL2, GATA3, BARX1, CBLN1, LPAR1, BCL11A, NR4A2, ADCYAP1, PITX2, ERBB4, TCERG1L,
C1QL2, ID4, GSX2, NTF3, MYOD1, OPCML, NPTX2, CELF4, CACNA1A, IGSF21, ADARB2, TINAGL1, TMEM132C, GRIK3, OTX2, GALR1, CACNA1E, LHX5, EVX1, AJAP1, ZIC3, POU4F2, EGR1, FGF12, DLGAP2,
MSX2, TBX2, TRPM2, BARHL2, FOXD3, PTP4A3, NRN1, HS3ST2, BARX2, SOX2, FEZF2, CDH4, GATA4, HNF1B, IRX2, ISL1, SALL3, ETS1, NKX23, SYNDIG1, PAX1, HMX3, LHX2, POU3F2, FEV,
IRX1, LHX3, DMRT1, BMP2, SLC6A2, ESRRB, CSMD1, TRHDE, OLIG2, FOS, PRDM13, ADRA1A, EVX2, TBX3, MAF, TBXT, IRX3, PCSK2, PAX9, FEZF1, SOX11, SFRP2, TFAP2C, SALL1, BARHL1,
TMEM132D, HHAT, BHLHE40, ALX1, NKX28, SIX1, HOXC10, NKX61, HMX1, PAX6, LHFPL3, RFX4, OLIG3, EPHB1, RAX, ASCL1, DLC1, DPP6, TBX18, SIX6, SIM1, EN2, TBX4, GSX1
